attachment of mitotic spindle microtubules to kinetochore (GO:0051315)
Rattus norvegicus, miEAA, GO Annotations indirect mature

microRNAs (1):
rno-miR-290
